# CHEMBL76100

Organism: Homo sapiens
Source: DSigDB
Evidence: Therapeutic Target Database

Inhibitor (7):
- PRKCG (protein kinase C gamma)
- PRKCZ (protein kinase C zeta)
- PRKCB (protein kinase C beta)
- PRKCE (protein kinase C epsilon)
- PRKCA (protein kinase C alpha)
- PRKCD (protein kinase C delta)
- PRKCQ (protein kinase C theta)
